Organism: Mus musculus
Source: SMPDB, Enrichment Map gene sets
Note: members projected from human orthologs

Genes (15):
Aldh3a1, Tyr, Dbh, Ddc, Dct, Gstz1, Hgd, Mif, Aoc1, Haao, Pnmt, Got1, Maoa, Fah, Comt

Pathway: Dopamine beta-Hydroxylase Deficiency
Identifier: SMP0000498
